Organism: Homo sapiens
Source: Enrichr library Virus-Host PPI P-HIPSTer 2020
Set type: human proteins that interact, or are predicted to interact, with a virus or viral protein
Resource: http://phipster.org/

Genes (33):
IGSF9, HAPLN1, CD244, CD226, CD4, THY1, IGSF6, SIGLEC15, TREM2, IGSF3, CD8B, SIRPA, CD101, NPTN, VSTM2B, SIRPB2, CD274, CD200R1L, CD96, TRGV3, MPZL3, Q6P2N6, HAPLN2, PTPRD, ILDR1,
VSIG4, SIRPB1, CD7, CTLA4, CD8A, NCAN, SCN2B, GPA33

Set: Influenza A virus (A/Shanghai/02/2013(H7N9)) neuraminidase (gene: NA)
